LP-1
Homo sapiens, Harmonizome dataset COSMIC Cell Line Gene Mutation Profiles

Set type: cell line
Association: gene-cell line associations by mutation of gene in cell line
Measurement: gene mutation by data aggregation

Genes (373):
SIK2, CARS2, TDRD6, PRRC2C, BOD1L1, KANK4, TTN, GRIA1, CNTN4, MPRIP, LRGUK, DOCK1, SLC25A39, TRRAP, GCNT3, PIP5K1A, MYH1, IL31RA, FAN1, CCND1, CCDC144A, CTNS, SGSM1, RIMS2, CFAP53,
CHRM4, MACF1, CSGALNACT1, PTPRC, SYTL4, CEP170, NBN, VIT, SESN1, ZBTB11, MAST2, UCHL1, SPHKAP, MUC12, PML, LRP10, CHD8, TMEM145, KCND3, CASP8, UMPS, CPNE3, ARIH1, FAR2, AK9,
CLEC2A, LRRC49, KRTAP10-1, COQ5, ARID1B, PDK4, CSHL1, EPHA8, PAXIP1, SVIL, MATN4, SFTPD, RIC1, ADA, NEIL3, SCN8A, IFT140, ANAPC4, DNAAF11, PCDHGA2, BIRC7, TRIOBP, SEC23B, LGALS3BP, ADI1,
HLA-DRB1, PRRT2, OSBPL8, ZNF678, BAIAP3, EML4, ECE2, ELN, TSPAN12, PPFIA4, MYH13, LUZP2, MBD5, CACNA1H, PRMT6, ZNF276, BMP8B, CCNQ, APCS, R3HDML, TCHH, GARIN4, SEMA4D, FBXL20, SERINC2,
MIS18BP1, QSER1, NOBOX, MUC2, HYLS1, ZNF600, IGSF5, MYOF, ZNF454, ESPL1, SNCAIP, OR2F1, MAGI2, APOA5, EXPH5, NT5DC3, NHLH1, MINDY4, NSG2, KIAA1671, ZNF646, DDX60L, STIL, SPTAN1, ABCC12,
PIK3C2B, GSAP, SLC16A9, OLFML2B, TBC1D15, PSG3, CES1, GOLGA6A, ATF4, GPR137B, PCDHG@, KDM4C, POU4F3, NOLC1, EMID1, GNA12, SLC52A3, APPBP2, ABI3BP, DCHS1, UGT3A1, SOX30, NAV3, COQ8A, ADAMTS7,
USP31, SEC22A, BEND7, MOS, SLC67A2, TBCD, GEMIN5, PODN, OR4C11, ZFHX3, TANC2, CS, GAK, PHF3, TUBB, DYNC2I2, CHADL, KDM6A, OTOP1, CILK1, TMPO, NOC2L, SCMH1, TDRKH, FIBP,
KIF5A, RBM34, EPX, SLC22A16, KCNAB3, CDH23, NBPF10, LZTS3, NIN, KIAA1210, TJP1, VPS37B, XCR1, DMD, GNB2, PTPRB, GNPTG, FASTKD5, ENTHD1, ZNF528, COX6A1P2, OR5B3, NBAS, STYXL2, PELI3,
PLEKHG4B, MUC4, ACVRL1, POTED, NAPSA, RNF25, DNAH17, LRRC4, PPP1R12A, MYH6, CDK5RAP1, TRMU, SAMD4A, NTRK2, WDR17, JRKL, PIAS4, SLC66A3, LY75, DNAH11, NOS2, PTPN13, TBC1D17, LRP1B, GPCPD1,
IFT122, CAVIN1, SH3RF3, TRAF3, GALNT17, HEPACAM, TRIM29, TDP2, ARID5B, BIRC6, PRLHR, ZNF345, GJA10, ITGA7, EPHA5, TBC1D12, FRZB, PIK3R1, MKX, NEUROD4, RPS5, DMXL1, PCDHB15, NOM1, RAPH1,
ZNF408, BBX, NUDT18, NPBWR1, RPS26P3, USP54, C1R, LONRF2, DHCR7, CELSR1, HUWE1, SEC31B, NFATC1, CEP164, LIMA1, PIEZO2, RCL1, KIAA0232, SLX4, TAS1R2, EIF4A1, TAF4B, UTP20, ABCG2, RAMP2,
MMP2, ZSCAN25, RANBP1, ZNF28, ZNF586, TMEM63A, SBF2, CHIT1, ARMC3, ITGA2B, PRRC2B, CNST, XIRP1, MANF, H4C4, DPEP1, CKAP4, REEP1, MTNR1A, ADGRD2, MICAL1, ASB17, COL12A1, DNAAF19, PIGA,
PELO, EIF3L, PWP2, SPRY2, ATP2B2, ADSL, DIO3, PPIL2, MX2, PTPRT, RTF2, SUPT6H, CLVS1, PREX2, MCM4, UGT2A1, CYP27B1, MED13L, TMEM212, PKHD1L1, ZYX, ECSIT, TP53, TTR, ZSCAN2,
FBN3, PCF11, H2BC6, NBPF12, FRMPD2, SNRNP70, LRRC37A2, DOCK3, CAMKK1, FAM9A, DPPA4, BDP1, LRRC63, BLNK, ABCA2, ZNF225, ZC3H12A, FBXO47, SPG7, DNMT1, KRABD5, WASHC2C, INSM1, ZWINT, P2RY13,
DHX30, IPO7, PLEKHG1, KCNMB4, GRID2IP, DYSF, BTN1A1, OR11L1, MMP8, HSPG2, TAP1, ADAM32, DNAH5, DMPK, CCDC90B, CFLAR, STARD13, NLRX1, ZNF311, IFNAR1, SDR9C7, PACC1, RBM6
